# nucleic acid binding

Organism: Xenopus laevis
Source: Gene Ontology annotations
Aspect: molecular function
Further genes annotated only to more specific terms: 1828
Evidence codes: IEA electronic annotation; ISS sequence or structural similarity

Binding to a nucleic acid.

Genes annotated directly (1):
- samhd1.L (SAM domain and HD domain 1 L homeolog): enables, ISS

Genes annotated directly: enables, IEA (664):
npm1.L, pold1.L, upf3b.L, rbm5.S, rbm27.L, eri3.S, larp6.S, zcchc17.L, rbm14.S, rbm12.L, mex3b.L, aen.L, zcchc10.S, rexo4.L, znf385a.S, mex3c.S, scaf4.S, dhx30.S, supt6h.L, kars1.S, ddx59.L, post3.S, rbm12b.3.S, rrp7a.L, ppargc1a.L,
nono.L, aggf1.L, srek1ip1.S, rbm12b.3.L, znf593.S, cnbp.L, igf2bp3.L, celf3.S, sugp1.L, ddx21.L, ddx1.L, rbm22.S, xrn1.L, aarsd1.L, enpp2.S, zcchc10.L, snrpc.S, sugp2.L, sugp1.S, ddx4.S, elavl1.S, hnrnpr.L, elavl4.L, znf346.S, nars1.L,
cpsf7.L, rbm24.S, hnrnpd.L, wbp4.S, hnrnpa1.L, esrp1.L, znf385d.L, dhx9.L, rbm12b.S, hnrnpa3.S, sfpq.L, sf3b4.L, zcchc7.L, mtrex.S, a1cf.L, cpeb3.S, rev3l.L, rbm4b.S, rbm7.L, ascc3.L, sf3a2.L, blm.L, tardbp.S, nup35.L, nelfe.L,
rbm8a.L, larp4b.L, nup35.S, rbm38.L, syncrip.S, pabpn1.S, znf385a.L, nova2.L, zmat4.S, trnau1ap.S, lemd3.S, synj1.L, scaf8.L, tmem63b.S, hnrnph1.L, u2surp.S, fan1.L, XB5856157.L, r3hdm4.S, ddx10.S, sf1.S, sfpq.S, akap1.S, rbm25.L, exd2.L,
hnrnpdl.L, rbm26.S, g3bp2.S, hnrnpll.S, mex3d.L, rnaseh2a.L, rcan1.L, pop7.S, polr2a.L, blm.S, qki.S, srsf5.L, xrn2.S, brap.L, khsrp.S, ddb1.S, srsf5a.L, hnrnpk.L, rbm23.L, ddx52.S, ppargc1b.L, zcchc4.S, enpp1.L, znf622.L, ddx28.L,
larp6l.L, sf3b3.L, zfhx2.L, tut7.L, hnrnpr.S, parn.L, rbpms2.L, rexo5.S, poldip3.S, zranb3.L, exd1.L, rbmx2.L, larp6l.S, u2af1.S, pno1.L, dnajc17.S, marf1.L, rbpms.L, neil2.L, ighmbp2.L, pnpt1.S, recql.L, hnrnpll.L, cpsf4.S, zmat2.S,
rbm20.L, cnot8.L, rnaseh1.2.L, gpank1.L, rbm15.S, cpeb3.L, srsf5.S, exog.L, cirbp.L, srsf12.L, enox1.S, eri2.L, cnot4.S, ercc2.L, dazl.L, celf1.S, upf3b.S, ddx18.S, aars2.L, zcchc14.S, zcchc2.L, srsf10.L, lemd3.L, pdcd11.L, cpsf7.S,
srsf11.L, mex3d.S, acin1.L, eif3g.L, XB5727634.L, polr2g.S, post.L, synj1.S, khdrbs3.L, enpp2.L, setd1a.S, fancm.L, rbm17.L, u2af2.L, pinx1.L, larp4.L, cherp.L, ddx51.L, tefm.L, myef2.S, rcan2.L, ddx52.L, ddx47.L, sltm.L, eif4h.S,
hnrnpk.S, ddx49.L, dhx38.S, cpsf6.L, eif4a1.S, fubp3.S, eif3b.L, ago4.L, ybx1.L, snrnp70.L, xrn1.S, dhx36.L, ddx23.S, srsf9.L, exosc10.L, cirbp.S, nelfe.S, lin28b.L, sltm.S, eri3.L, sf3a3.S, ybx2.L, rbms1.L, ddx39b.L, srrt.L,
pabpc1.L, rbm24.L, tnrc6a.S, carhsp1.L, msi1.S, rbm7.S, rps18.S, dhx16.S, pop7.L, ddx56.S, cnot8.S, snrpa.S, ddx27.L, piwil2.L, ptbp3.L, rbfox3.S, srsf2.L, u2af2.S, setd1a.L, mettl4.S, htatsf1.S, celf3.L, snrnp70.S, spen.L, zcchc9.L,
ncoa5.L, csdc2.S, neil3.L, tsen2.L, csde1.S, srsf9.S, tnrc6b.S, rcan3.L, tmem63a.L, hltf.L, hnrnpab.L, rbms3.S, znf593.L, fxr1.S, cnot7.S, ddx5.S, acin1.S, rnpc3.L, hnrnph1.S, nmi.S, dhx38.L, dbf4b.L, pprc1.L, srbd1.L, aen.S,
sf3b3.S, elavl1.L, tcea1.L, eef1akmt1.S, cherp.S, elavl2.S, lin28a.L, ncbp2.L, eri1.L, dicer1.L, tra2a.S, cpeb1.L, ssb.L, sf3a2.S, sf3b6.S, safb.L, rbfox2.S, ddx54.L, ddx31.L, eif3b.S, polq.L, rbfox2.L, rbms1.S, ddx5.L, mterf1.L,
srsf6.S, dbf4.L, eif3g.S, rbm33.L, fmr1.L, parp10.S, zcchc7.S, tut4.L, pabpn1.L, pcbp1.L, srsf6.L, ddx49.S, khdrbs2.S, polr2i.L, ppargc1b.S, mterf3.S, krr1.S, polr2i.S, larp6.L, dazap1.S, isg20l2.S, nars2.S, rbm33.S, ewsr1.L, hnrnph3.L,
tia1.L, cpeb4.L, r3hdm4.L, abt1.L, pcbp3.L, exd3.L, hnrnpc.L, ago2.L, rexo1.L, endod1.L, khsrp.L, nxf1.S, ssb.S, gpatch2.S, zmat2.L, hnrnpa2b1.S, rbm8a.S, raver2.S, recql4.L, rbms3.L, XB5802829.L, nkrf.S, ddx23.L, jrk.S, krcc1.L,
ddx25.L, u2af1.L, csde1.L, rbm15b.L, pabpc1l.L, snrpb2.L, nxf1.L, celf1.L, celf2.L, ddx3x.S, eif2s1.S, snrnp35.L, ddx20.L, ago1.L, rbm20.S, ddx24.L, srsf11.S, enox1.L, rtel1.L, rdm1.L, nova1.L, myef2.L, igf2bp3.S, setd1b.S, rbm48.S,
fubp1.L, tnrc6a.L, zcchc8.L, ybx1.S, slirp.L, polr3k.S, rbm45.S, scaf4.L, msi2.L, trmt2a.S, tsn.L, zcchc24.L, zmat3.L, rbm18.L, hnrnpl.L, ddx4.L, ddx19b.L, zgpat.L, ddx42.L, exd2.S, ddx42.S, tcea1.S, ddx11.L, rcan2.S, nol8.L,
ppil4.S, upf3a.L, rbm25.S, srsf5a.S, snrpb2.S, poldip3.L, ddx6.S, ythdc2.L, rnps1.L, carhsp1.S, rev3l.S, zrsr2.L, hnrnpa0.S, tcea3.S, dhx33.L, cpeb4.S, rbm5.L, tsen34.L, dhx15.S, larp4b.S, recql5.L, rigi.L, tdrd9.L, cpsf4l.S, ppargc1a.S,
rbm47.L, rpa1.L, raver2.L, dazap1.L, tsen15.S, rbm42.L, dars1.L, u2surp.L, dnajc17.L, celf5.S, ybx3.S, elavl2.L, spen.S, ralyl.L, rbm4.L, rrp7a.S, pabpc1.S, msi2.S, tial1.S, mcm3ap.L, rbm42.S, gin1.L, trmt2a.L, rbm12b.2.L, zfhx3.L,
r3hdm1.S, rbms2.L, zmat3.S, khdrbs1.S, srrt.S, gpatch8.S, ewsr1.S, rcan1.S, rnaseh1.2.S, rexo1.S, dhx36.S, ddx39a.L, rbm12b.L, kars1.L, dnajc21.L, trex2.S, sf3b6.L, ptbp3.S, pcbp1.S, nars1.S, fxr1.L, marf1.S, mthfsd.L, tcea2.S, grsf1.S,
g3bp1.L, tial1.L, gpatch11.L, fubp1.S, pole.L, hdlbp.S, hnrnpa2b1.L, hnrnpa3.L, g3bp2.L, tnrc6b.L, rbm15.L, tardbp.L, ddx6.L, tfip11.L, cpsf4.L, r3hdm1.L, znf622.S, tra2b.S, lin28a.S, g3bp1.S, ddx54.S, taf15.L, nfx1.S, ago2.S, rbm11.L,
qki.L, hnrnpab.S, tmem63a.S, polr1h.L, eif4h.L, snd1.S, znf318.S, zcrb1.L, znf407.S, mex3b.S, hnrnph3.S, srsf7.L, tmem63b.L, rbm19.L, raver1.L, cmtr1.S, nr0b1.L, gpatch4.L, rbm34.L, ppie.L, rbmx.S, hnrnpl.S, rbm27.S, sart3.L, dars1.S,
ptbp1.L, rpp25.L, rbm14.L, rnaseh1.L, hnrnpm.L, gpatch3.L, ddx56.L, mterf2.L, mterf4.L, pcbp3.S, ddx3x.L, exosc1.L, syncrip.L, msi1.L, ddx21.S, rnaseh1.S, fmr1.S, grsf1.L, wrn.L, rbm38.S, pola1.S, larp4.S, hnrnpa1.S, alyref.L, hdlbp.L,
pabpn1l.S, pabpn1l.L, larp7.L, nova1.S, pcbp2.S, elavl3.L, ybx2.S, dnd1.L, bicc1.S, toe1.S, rbms2.S, rbm28.L, rpp25l.S, matr3.L, ago3.L, cmtr1.L, hnrnpdl.S, eif4a2.L, rexo2.L, matr3.S, eif4b.S, ddx46.L, dhx34.L, mtrex.L, hnrnpc.S,
rbm46.L, xrn2.L, dhx40.S, r3hdm2.L, ddx17.L, XB5802829.S, rbm15b.S, celf4.L, eif2s1.L, gpatch1.L, ttc14.L, rbpms2.S, dtx3l.S, rbm4b.L, npm1.S, ddx55.S, srsf2.S, mex3c.L, ddx19b.S, raver1.S, cstf2.L, ascc1.L, pabpc4.L, parn.S, mettl5.L,
eif4b.L, gpkow.S, dhx57.L, srsf10.S, tigd5.L, brap.S, khdrbs3.S, rbmx.L, hnrnpa0.L, krcc1.S, zfr.S, srsf1.L, dicer1.S, esrp1.S, pabpc1l.S, rbbp6.L, rbm11.S, gpatch2.L, alkbh8.S, snrnp200.S, polr2a.S, dars2.L, wbp4.L, nifk.S, ptbp1.S,
nucleolin.S, raly.S, zfr.L, srsf7.S, aggf1.S, rnps1.S, hemk1.L, zfhx3.S, celf2.S, csdc2.L, enpp3.L, rbpms.S, bicc1.L, rbm39.L, rexo4.S, ddx39a.S, snd1.L, tdrkh.L, setd1b.L, ddx43.L, eif4a1.L, rpp25.S, lin28b.S, cpsf6.S, dhx29.L,
toe1.L, ddx41.L, mphosph8.S, hemk2.L, dhx9.S, taf15.S, sf3b4.S, tra2a.L, ddx18.L, safb.S, znf830.S, nucleolin.L, cpeb1.S, fus.S

Identifier: GO:0003676
Parent terms: is a binding
Child terms with annotated genes: transcription regulatory region nucleic acid binding (199); DNA binding (1470); RNA binding (809); annealing activity (5)
